Organism: Homo sapiens
Source: Harmonizome dataset DisGeNET Gene-Disease Associations
Set type: disease
Association: gene-disease associations curated from genetic association studies
Measurement: genetic association by data aggregation from genome-wide association and other genetic association studies

Genes (7):
CTLA4 IGF1 IL10 LOX MACROD2 PPARG VDR

Gene set: Thyroid Associated Orbitopathy
disease cluster belonging to disease group metabolic (Genetic Association Database)
Link: https://www.disgenet.org/browser/0/1/0/C3495928
